Relations of Homo sapiens GGPS1 in curated interaction databases, through Pathway Commons

GGPS1 interacts with ADCYAP1 (IntAct/BioGRID) [PMID 28514442, 33961781]; ATOX1 (IntAct/BioGRID) [PMID 25416956]; AVPI1 (BioGRID) [PMID 33961781]; C9orf163 (BioGRID) [PMID 33961781]; CCDC69 (BioGRID) [PMID 28514442, 33961781]; CCDC85C (IntAct/BioGRID) [PMID 26186194, 28514442, 33961781]; CCL26 (BioGRID) [PMID 33961781]; CDR2L (BioGRID) [PMID 33961781]; CFAP107 (BioGRID) [PMID 33961781]; CIMAP1C (BioGRID) [PMID 33961781]; CLIC1 (BioGRID) [PMID 35831314]; FAM120A (IntAct/BioGRID) [PMID 26186194, 28514442, 33961781]; FAM218A (BioGRID) [PMID 33961781]; FOSL1 (BioGRID) [PMID 33961781]; FOXD4 (IntAct/BioGRID) [PMID 28514442, 33961781]; FOXD4L6 (IntAct/BioGRID) [PMID 26186194, 28514442, 33961781]; GTF2H2 (BioGRID) [PMID 35831314]; GTF2H2C (BioGRID) [PMID 35831314]; GTF2H2C_2 (BioGRID) [PMID 35831314]; HOXA5 (BioGRID) [PMID 26186194]; HOXB6 (BioGRID) [PMID 33961781]; IGF2 (BioGRID) [PMID 33961781]; IKZF5 (IntAct/BioGRID) [PMID 28514442, 33961781]; ILF2 (BioGRID) [PMID 35831314]; IQGAP1 (IntAct/BioGRID) [PMID 26186194, 28514442, 33961781].
GGPS1 interacts with LBX2 (BioGRID) [PMID 33961781]; MBD3L2 (BioGRID) [PMID 33961781]; METTL14 (BioGRID) [PMID 35831314]; MFAP5 (BioGRID) [PMID 33961781]; NCR3LG1 (BioGRID) [PMID 35271311]; NMI (BioGRID) [PMID 35831314]; ODAPH (IntAct/BioGRID) [PMID 28514442, 33961781]; RNASE3 (IntAct/BioGRID) [PMID 28514442, 33961781]; RPL10 (BioGRID) [PMID 33961781]; RPS14 (BioGRID) [PMID 26344197]; RPS4X (IntAct/BioGRID) [PMID 28514442]; S100A7 (BioGRID) [PMID 35271311]; SDCBP (IntAct/BioGRID) [PMID 32296183]; SEC24C (BioGRID) [PMID 35831314]; SLTM (IntAct/BioGRID) [PMID 26186194, 28514442]; SNRPE (BioGRID) [PMID 26344197]; SPATA24 (IntAct/BioGRID) [PMID 28514442, 33961781]; TADA2B (IntAct/BioGRID) [PMID 28514442, 33961781]; TAFA3 (IntAct/BioGRID) [PMID 28514442, 33961781]; TFPT (BioGRID) [PMID 33961781]; TPT1 (BioGRID) [PMID 35831314]; TRAF3IP3 (IntAct/BioGRID) [PMID 28514442, 33961781]; TRIM25 (BioGRID) [PMID 29117863]; TRIM41 (IntAct/BioGRID) [PMID 28514442]; TRIM67 (BioGRID) [PMID 36215168].
GGPS1 interacts with TULP3 (IntAct/BioGRID) [PMID 28514442, 33961781]; TUSC1 (IntAct/BioGRID) [PMID 26186194, 28514442, 33961781]; UNK (BioGRID) [PMID 25737280]; UNKL (IntAct/BioGRID) [PMID 28514442, 33961781]; USP39 (BioGRID) [PMID 35831314]; VCPKMT (BioGRID) [PMID 35831314]; ZBTB42 (IntAct/BioGRID) [PMID 28514442, 33961781]; ZNF517 (IntAct/BioGRID) [PMID 28514442, 33961781]; ZNF625 (BioGRID) [PMID 33961781]; ZNF669 (IntAct/BioGRID) [PMID 28514442, 33961781]; ZNF696 (IntAct/BioGRID) [PMID 26186194, 28514442, 33961781]; ZNF707 (BioGRID) [PMID 33961781].